PATZ1 (Homo sapiens): relations recorded in MSigDB transcription factor motif sets

PATZ1 has its expression controlled by E2F1; EBF2; ELF1; GABPA; GABPB2; GTF3A; HIF1A; HNF4A; LEF1; MAZ; MEF2A; MYC; POU2F1; PPARA; SP1; SP3; SPI1; STAT5A; TBP; TFDP1; VDR; YY1; ZBTB14.